Experiment (factor, PMID, method, cell type, species): STAT5A 23275557 CHIPSEQ MAMMARYEPITHELIUM MOUSE
Species: Mus musculus (genes given as human orthologs)
Database: ChEA3, literature ChIP-seq library
Content: genes bound by the factor in one published ChIP-seq study

Putative targets (974):
AARS1, AASDHPPT, ABHD11, ABHD14B, ACADL, ACADSB, ACAT1, ACCS, ACKR3, ACOT1, ACP3, ACSS1, ACTN2, ACVR2B, ADAMTS5, ADAMTS6, ADAMTSL3, ADCK1, ADGRF1, ADHFE1, ADIG, ADIPOR2, AFTPH, AGAP1, AGMO,
AHSA2P, AIG1, AJUBA, AKAP10, ALDH18A1, ALDH3A2, ALDH3B1, ALDH9A1, ALDOC, ALPK1, AMIGO3, ANK3, ANKK1, ANKLE2, ANKRD10, ANKRD22, ANKZF1, AP1G1, APOBR, AQP9, ARF3, ARF6, ARG1, ARHGAP11A, ARHGAP21,
ARHGAP28, ARHGAP32, ARHGAP8, ARHGEF10L, ARHGEF16, ARHGEF19, ARHGEF38, ARHGEF5, ARID5A, ARIH1, ARL1, ARL5B, ARPC1B, ASAH1, ASPN, ATAD2, ATF4, ATF6, ATG10, ATG16L1, ATG9A, ATMIN, ATP2C1, ATP6V0A2, ATP6V1B2,
ATP8B1, ATPSCKMT, ATRNL1, ATXN7L1, AUP1, B3GALT5, BANP, BARD1, BCL6, BCLAF1, BDH1, BIRC3, BMF, BOD1L1, BRPF1, BSDC1, BTN2A2, C1QA, C2CD3, CAD, CALM3, CALML3, CAMTA1, CAPRIN2, CAPSL,
CARD6, CARD9, CASP12, CASP4, CASP8, CAST, CAV2, CBL, CBLC, CC2D1A, CCDC122, CCDC32, CCDC59, CCDC74A, CCL2, CCM2, CCNB2, CCNL1, CCT5, CD14, CD2AP, CD72, CD9, CDC27, CDCP2,
CDHR1, CDK5RAP1, CDK7, CDKN1A, CEACAM20, CEBPD, CEPT1, CFAP100, CHDH, CHEK2, CHKA, CIAO2A, CISH, CITED4, CLASP2, CLCC1, CLDN12, CLDN7, CLDN8, CLIC4, CLK1, CLPTM1L, CLPX, CLTC, CMC1,
CMTM5, CMTM6, CMTM8, CMYA5, CNDP2, CNGA4, CNOT4, CNOT6, CNP, CNST, COL16A1, COL24A1, COMMD7, COMMD9, COQ8A, CORO2A, COX5A, COX6C, CP, CPNE8, CPSF2, CPSF4L, CPTP, CR1L, CRACR2B,
CREB3, CREB5, CRIP2, CRIP3, CRLS1, CRPPA, CSF2RB, CSN1S1, CSN1S2AP, CSN1S2BP, CSN2, CSN3, CSTF3, CTPS1, CTSC, CTSH, CUTA, CX3CL1, CYB561, CYB5B, CYP1B1, CYP39A1, DBP, DCAF1, DCAF12,
DCAF4, DCLK1, DCP1A, DCPS, DDX20, DDX39B, DDX51, DDX52, DENND6B, DEPTOR, DGKA, DHRS13, DHX35, DHX58, DNAJC16, DNAJC2, DNAJC6, DOK4, DPF3, DPH3, DPM3, DPP6, DRAM2, DSG2, DTNA,
DXO, EAF2, ECHDC3, ECM2, EDN2, EEF1E1, EFS, EHD1, EHD4, EHHADH, EIF2AK2, EIF4E, EIF4EBP1, EIF5A, ELF3, ELOC, ELOVL1, ELOVL6, EML1, EMP1, ENPP3, EPHA8, ERBIN, ERGIC1, ESF1,
ESRP2, ETV6, EXOC7, EXOSC6, EXPH5, EXTL1, FAF1, FAM114A1, FAM156A, FAM167B, FAM168A, FAM20A, FARSB, FAS, FASTK, FAT4, FBXL20, FBXO33, FCRLB, FEM1C, FERMT1, FES, FEZ2, FGFBP1, FITM2,
FKBP11, FLNB, FLVCR1, FMO2, FN3K, FPGS, FRK, FUNDC2, FYB1, FZD7, GAB1, GABARAP, GALNT3, GBP2, GBP3, GBP5, GBP6, GBP7, GDF5, GDI2, GFOD2, GGCT, GGPS1, GLYCAM1, GM2A,
GMDS, GMPPB, GNA14, GOLGA7, GORASP2, GPM6B, GPR137, GPR155, GPR180, GPR55, GPRC5C, GPRIN3, GPX1, GRAMD1B, GRHL2, GRHL3, GRK1, GSDMC, GSTA3, GTF2A2, GTF2B, GTF2H4, GTF3C2, GULP1, H4C16,
H6PD, HDAC1, HDDC2, HEPHL1, HERC3, HEXIM1, HGD, HIBCH, HMGCLL1, HMGXB3, HMOX2, HNRNPC, HNRNPH1, HNRNPR, HOOK2, HOPX, HR, HSCB, HSD17B7, HSD3B7, HSPA13, HSPBP1, HTRA2, IBTK, ICA1,
ID2, IER3, IFI35, IFNAR2, IFNLR1, IFT20, IFT80, IGFALS, IGSF5, IGSF6, IGSF9, IKZF2, IKZF4, IKZF5, IL10RB, IL13RA2, IL15, IL15RA, IL17RB, IL17RE, IL18BP, IL18R1, IL18RAP, IL33, IL34,
IL36G, IL36R, INO80C, INPP1, INPP4B, INTS11, INTS4, IPO11, IPO5, IPO8, IQCK, IRF1, IRF2, IRF9, ISCA2, ITGA1, ITGB5, ITPKA, IVNS1ABP, JKAMP, KATNB1, KBTBD13, KBTBD3, KCNIP3, KCNJ8,
KCNK6, KDSR, KHSRP, KLF6, KLF9, KLHDC7A, KLHL28, KLHL33, KNTC1, KPNA1, KYAT1, LALBA, LAMA4, LAMTOR2, LARGE2, LARP1, LARP4, LBP, LCN2, LCP1, LDLRAD3, LGALS12, LGALS8, LIMS1, LIPK,
LMBR1, LMNA, LMO4, LNPEP, LPGAT1, LPO, LPP, LRCH3, LRRC49, LSM4, LTF, LYN, LYPLA2, LYZL4, MAFF, MAP3K6, MAPK14, MAPK4, MAVS, MBD2, MBD5, MBNL2, MDFIC, MDGA2, MDM2,
MED17, MED18, METTL1, METTL13, METTL22, MFGE8, MIA2, MIR145, MIRLET7B, MITD1, MLKL, MLXIP, MLYCD, MOB3B, MOB3C, MOCS2, MON1A, MOS, MR1, MRPL22, MRPL30, MSRB1, MSTO1, MT1A, MTF2,
MTFP1, MTMR10, MUC1, MUC15, MVB12B, MX2, MYADM, MYBL2, MYD88, MYL4, N4BP2, N4BP3, NAA30, NAGA, NAGK, NAMPT, NARS2, NAV3, NBR1, NDUFS4, NDUFV1, NEK7, NEU2, NFIB, NFXL1,
NGEF, NIPAL2, NISCH, NLRX1, NMI, NNT, NOC4L, NOD1, NOD2, NOP53, NOS1AP, NPAS2, NPC2, NR4A2, NRP1, NRROS, NSD3, NSUN4, NUDT7, NUMB, NUP153, NUP88, NUPR1, NWD1, ODC1,
OGN, OIT3, OLAH, OLFM4, OMD, OPLAH, OPRPN, ORAI1, ORC3, ORC4, OSBPL1A, OSBPL7, OTOP1, OXNAD1, P2RX7, P3H2, PAFAH2, PALS1, PAN2, PANK3, PANX3, PAPOLA, PARP14, PARP16, PARP8,
PBK, PCBP4, PCCB, PCDH1, PCDH12, PCF11, PCGF5, PCTP, PDE9A, PDGFD, PDHA1, PDIK1L, PDSS1, PDZK1IP1, PELO, PER1, PER3, PERP, PEX16, PFKFB2, PGLYRP1, PHETA1, PHETA2, PHIP, PHLDA1,
PHTF1, PHYHD1, PI4KB, PICALM, PIGR, PIK3C2A, PIK3C2G, PIK3CB, PIK3R1, PINK1, PINX1, PIP5K1A, PIPOX, PIR, PKN1, PLA2G2F, PLA2G4A, PLCB2, PLCL1, PLCXD2, PLEKHA6, PLEKHF2, PLEKHG6, PLEKHH3, PLEKHM1,
PLIN2, PLK2, PLPBP, PLSCR1, PLSCR2, PLXNB1, PMM2, PMP22, PNPO, PNRC1, POC5, POGLUT3, POLD3, POLG, POLG2, POLI, POLR1G, POLR1H, POLR1HASP, POLR3A, PPARD, PPIL6, PPM1K, PPME1, PPP1R12C,
PPP1R15B, PPP1R3B, PPP2R5B, PRAMEF8, PRELID2, PRKAR2B, PRKCH, PRLR, PRMT1, PRMT6, PRODH, PROK1, PROM2, PRPF31, PRRC2C, PSMB10, PSMB8, PSMC2, PSMC6, PSMD3, PSMD4, PSME2, PTAFR, PTK2B, PTPN2,
PTPN4, PTPRK, PYCARD, PYGB, PYM1, PZP, RAB10, RAB25, RAB3IP, RAB5A, RABGEF1, RACK1, RALBP1, RALY, RAP1B, RAPGEF2, RAPGEF3, RARS2, RASEF, RASGRP1, RASSF4, RASSF9, RBM25, RBM27, RBM47,
RBMS1, RCAN3, REEP5, REPIN1, RETREG1, REXO2, REXO4, RGMB, RGP1, RGS14, RHBDF1, RHBDL2, RHOC, RIOK2, RIPK1, RLIM, RNASE1, RNASEL, RNF130, RNF141, RNF31, RORC, RPAIN, RPL7L1, RPRD2,
RPS3, RPTOR, RRAGA, RRN3, RRP15, RSBN1, RSRC2, RTN4, RWDD1, S100A8, S100PBP, SAA1, SACK1A, SAMHD1, SASH1, SAT1, SBNO2, SCARNA6, SCG5, SDCBP2, SEC61G, SELENBP1, SELENOP, SEMA3C, SEMA3E,
SEMA6A, SERPINA11, SERPINB5, SERPINE1, SERTAD3, SERTAD4, SFT2D2, SFTPD, SGK2, SH2B2, SHB, SHISA4, SHMT1, SHQ1, SIPA1L2, SIPA1L3, SKI, SLC15A2, SLC16A14, SLC1A4, SLC1A6, SLC22A1, SLC22A5, SLC25A10, SLC25A27,
SLC25A29, SLC25A30, SLC25A35, SLC25A42, SLC27A1, SLC2A9, SLC30A2, SLC31A2, SLC35A3, SLC35E4, SLC37A1, SLC38A10, SLC38A7, SLC39A8, SLC41A2, SLC44A3, SLC50A1, SLC5A1, SLC5A12, SLC5A5, SLC5A6, SLC66A2, SLC67A2, SLC6A18, SLC75A1,
SLC7A11, SLC7A4, SLC9A4, SLCO2A1, SLCO4C1, SMAD5, SMC4, SMC6, SMPD2, SNAP23, SND1, SNF8, SNORA31, SNORD15A, SNORD15B, SNORD71, SNORD95, SNORD96A, SNRNP27, SNRNP35, SNTB1, SNX3, SOCS1, SOCS2, SOCS3,
SOD1, SPARC, SPEF2, SPINT1, SPTLC2, SPTLC3, SPTY2D1, SRD5A3, ST3GAL3, ST3GAL4, ST6GALNAC1, ST6GALNAC3, STAC2, STAMBPL1, STAP2, STARD3, STARD5, STAT1, STAT2, STAT3, STC1, STC2, STEAP4, STING1, STK11,
STK24, STK40, STOX2, STRADA, STX16, STX18, STXBP6, SYNCRIP, SYPL1, SYT8, SYTL1, SYTL4, TAB3, TACR3, TAF4B, TALDO1, TARS1, TATDN2, TBC1D13, TBC1D4, TBC1D5, TBC1D8, TBKBP1, TCAF2, TCF3,
TCN2, TEAD1, TEAD4, TEX2, TFPT, TGM1, THBD, THOC1, TIAL1, TIMM44, TIPE3, TJP2, TKT, TLN1, TLR3, TLR4, TMBIM6, TMED5, TMEM109, TMEM120A, TMEM144, TMEM168, TMEM177, TMEM184A, TMEM186,
TMEM204, TMEM220, TMEM37, TMEM59, TMOD3, TMPRSS13, TMTC2, TNC, TNFAIP1, TNFRSF11A, TNFRSF19, TNFSF15, TNFSF8, TNIK, TNKS2, TNNC1, TOGARAM1, TPD52L1, TPP2, TPT1, TRABD, TRAF1, TRAF6, TRAIP, TRAM2,
TRDMT1, TREX1, TRIB3, TRIM15, TRIM36, TRIM55, TRIM6, TRIM72, TRIP10, TRIP11, TRNT1, TSC22D4, TSKU, TSPAN8, TSPYL1, TTC22, TTPA, TUBA1C, TUBA4A, TULP3, TXLNA, TXLNB, UAP1L1, UBASH3B, UBE2G2,
UBP1, UBXN7, UCP3, UGDH, UPB1, UPK2, UQCRC2, USP25, USP38, USP46, USP6NL, USPL1, VAMP4, VARS1, VGLL4, VPS13B, VPS26C, VPS53, VPS72, VTA1, VWA5A, WAC, WDR11, WDSUB1, WFDC2,
WFDC3, WHR1, WIPF1, WWOX, XDH, XK, YARS1, YARS2, YIPF7, ZBP1, ZBTB10, ZBTB34, ZBTB39, ZC3HC1, ZDHHC7, ZFP28, ZFP36L1, ZFP36L2, ZNF112, ZNF292, ZNG1A, ZSCAN10, ZSCAN18, ZYX
